PMC7373315-pntd.0008470.s011.docx-0-Down-regulated
Homo sapiens, Enrichr library Rummagene signatures

Study: PMC7373315
Set type: gene sets mined from supplementary tables of open-access papers
Resource: https://rummagene.com/

Labelled down (32):
BCL2A1 CCN2 CCR7 CKB CNKSR3 CSF2 CXCL1 CXCL2 CXCL3 EFNB2 FRMD7 FSTL3 GFPT2 HECW2 IL1A IL23A IL24 IL36G IL6 KDR LIPG MMP10 NKX3-1 PTGS2 RASL11A
SERPINB2 SERPINB7 SLC7A2 SOCS1 SOCS3 TFPI2 XIRP1
